Disease: Sengers syndrome
Species: Xenopus laevis
Database: Alliance of Genome Resources disease annotations
Description: A mitochondrial DNA depletion syndrome that is characterized by congenital cataracts, hypertrophic cardiomyopathy, skeletal myopathy, exercise intolerance, and lactic acidosis, but normal mental development, and has material basis in autosomal recessive inheritance of homozygous or compound heterozygous mutation in the acylglycerol kinase gene on chromosome 7q34.
Identifier: DOID:0080132
Synonyms: cataract and cardiomyopathy; mitochondrial DNA depletion syndrome 10; mitochondrial DNA depletion syndrome 10 (cardiomyopathic type); MTDPS10
Parent terms: is a cardiomyopathy; is a autosomal recessive disease; is a mitochondrial DNA depletion syndrome; is a cataract
Evidence codes: IEA electronic annotation

Associated genes (2):
- agk.L (acylglycerol kinase L homeolog): implicated via orthology, IEA based on AGK (Hsa)
- agk.S (acylglycerol kinase S homeolog): implicated via orthology, IEA based on AGK (Hsa)
